Organism: Homo sapiens
Source: Enrichr library DisGeNET
Set type: genes associated with a disease
Resource: https://www.disgenet.org

Genes (17):
BMP2, CASC16, CD36, COL11A1, COL9A1, COPD, CSF3, DVL1P1, ESR1, FBN1, IQSEC2, LY6E, MEN1, NCOR2, PTRH1, RNF6, SLC25A12

Gene set: Narrowing
